# M14.49 Gene transcription

Organism: Homo sapiens
Source: BloodGen3 blood transcription modules
Method: co-expression across 16 blood transcriptome conditions

Genes (18):
RPLP0, APRT, LOC653820, CD79B, LOC641849, LOC645018, SDF2L1, LOC136143, SLC41A3, LOC388275, LOC728643, HNRNPA1P4, LOC643997, CUTA, GIMAP1, HNRNPA1P10, CCT7, SNRPN

Module aggregate: A1
